Organism: Homo sapiens
Source: Gene Ontology annotations
Aspect: cellular component
Evidence codes: IBA biological aspect of ancestor; IDA direct assay

Genes annotated directly (2):
- VPS41: part of, IDA PMID:21802320
- VPS39: part of, IDA PMID:33422265; IBA

GO term: lysosomal HOPS complex
Any HOPS complex that is part of a lysosomal membrane.
Identifier: GO:1902501
Synonyms: lysosomal membrane HOPS complex
Parent terms: is a vacuolar HOPS complex; part of lysosomal membrane
